Compounds and their targets, DGIdb
Organism: Homo sapiens
Each line gives the genes, then the name.

TAS2R46 (agonist; GuideToPharmacology) -> ABSINTHIN
TAS2R46 (agonist; GuideToPharmacology); GMNN (DTC); TAS2R43 (agonist; GuideToPharmacology) -> GROSHEIMIN
TAS2R46 (agonist; GuideToPharmacology); TAS2R50 (agonist; GuideToPharmacology); TAS2R43 (agonist; GuideToPharmacology) -> AMAROGENTIN
TAS2R46 (inhibitor; GuideToPharmacology) -> 3β-HYDROXYDIHYDROCOSTUNOLIDE
TAS2R5 (agonist; GuideToPharmacology) -> PROCYANIDIN C2
TAS2R7 (agonist; GuideToPharmacology) -> GRANDININ
TAS2R7 (agonist; GuideToPharmacology) -> MALVIDIN-3-GLUCOSIDE
TAS2R8 (agonist; GuideToPharmacology) -> OLEUROPEIN
TAS2R8 (inhibitor; GuideToPharmacology) -> S6821
TAS2R8 (inhibitor; GuideToPharmacology) -> S7958
TASP1 (inhibitor; GuideToPharmacology) -> YZM18
TAT (NCI); PRL (NCI) -> BENZNIDAZOLE
TAT (inhibitor; ChEMBL) -> RO-24-7429
TBK1 (TTD) -> Aminopyrimidine derivative 10
TBK1 (TTD) -> Aminopyrimidine derivative 8
TBK1 (TTD) -> PMID26293650-Compound-34
TBK1 (TTD) -> Pyrimidinyl compound 1
TBK1 (TTD) -> Pyrimidinyl compound 5
TBK1 (TTD) -> PMID26293650-Compound-35
TBK1 (TTD) -> Pyrimidinyl compound 3
TBK1 (TTD) -> Pyrimidinyl compound 7
TBK1 (TTD) -> Aminopyrimidine derivative 6
TBK1 (TTD) -> Aminopyrimidine derivative 7
TBK1 (TTD) -> Aminopyrimidine derivative 9
TBK1 (TTD) -> Pyrimidinyl compound 2
TBK1 (TTD) -> Pyrimidinyl compound 4
TBK1 (TTD) -> Pyrimidinyl compound 6
TBK1 (inhibitor; GuideToPharmacology) -> TBK1 PROTAC 3I
TBK1 (inhibitor; GuideToPharmacology) -> AZ13102909
TBK1 (inhibitor; GuideToPharmacology); IKBKE (inhibitor; GuideToPharmacology) -> SR8185
TBK1 (inhibitor; GuideToPharmacology); IKBKE (inhibitor; GuideToPharmacology) -> COMPOUND II [PMID: 21329883]
TBK1 (inhibitor; GuideToPharmacology); IKBKE (inhibitor; GuideToPharmacology) -> MPI-0485520
TBXA2R (TTD) -> BIBV 308
TBXA2R (TTD) -> DT-TX-30
TBXA2R (TTD) -> IFETROBAN SODIUM
TBXA2R (TTD) -> RIDOGREL
TBXA2R (TTD) -> TAK-128
TBXA2R (TTD); TBXAS1 (TTD) -> FK-070
TBXA2R (TTD); TBXAS1 (TTD) -> G-619
TBXA2R (agonist; GuideToPharmacology) -> U46609
